Gene set: MP:0002092 abnormal eye morphology
Species: Mus musculus
Database: Enrichr library MGI Mammalian Phenotype 2017
Set type: genes associated with a phenotype

Genes (132):
- Sparc (secreted acidic cysteine rich glycoprotein)
- Foxl2 (forkhead box L2)
- Sirt6 (sirtuin 6)
- Rdh10 (retinol dehydrogenase 10 (all-trans))
- Gja8 (gap junction protein, alpha 8)
- Notch2 (notch 2)
- 2900026A02Rik (RIKEN cDNA 2900026A02 gene)
- Chd7 (chromodomain helicase DNA binding protein 7)
- Itgb5 (integrin beta 5)
- Ubox5 (U box domain containing 5)
- Nipbl (NIPBL cohesin loading factor)
- Foxc1 (forkhead box C1)
- Dctn5 (dynactin 5)
- Pgap1 (post-GPI attachment to proteins 1)
- Dph1 (diphthamide biosynthesis 1)
- Nat1 (N-acetyl transferase 1)
- Adamts9 (ADAM metallopeptidase with thrombospondin type 1 motif 9)
- Crygc (crystallin, gamma C)
- Grip1 (glutamate receptor interacting protein 1)
- Barx2 (BarH-like homeobox 2)
- Spns2 (SPNS lysolipid transporter 2, sphingosine-1-phosphate)
- Inhbb (inhibin beta-B)
- Rad23b (RAD23 homolog B, nucleotide excision repair protein)
- Ext1 (exostosin glycosyltransferase 1)
- Jag1 (jagged 1)
- Clcn3 (chloride channel, voltage-sensitive 3)
- Pitx2 (paired-like homeodomain transcription factor 2)
- Axin2 (axin 2)
- Map1b (microtubule-associated protein 1B)
- Por (cytochrome p450 oxidoreductase)
- Supt4a (SPT4A, DSIF elongation factor subunit)
- Acvr2a (activin receptor IIA)
- Lrp2 (low density lipoprotein receptor-related protein 2)
- Slc38a10 (solute carrier family 38, member 10)
- Fuz (fuzzy planar cell polarity protein)
- Mmachc (methylmalonic aciduria cblC type, with homocystinuria)
- Rax (retina and anterior neural fold homeobox)
- Casp3 (caspase 3)
- Egfr (epidermal growth factor receptor)
- Otx1 (orthodenticle homeobox 1)
- Otx2 (orthodenticle homeobox 2)
- Atmin (ATM interactor)
- Col4a1 (collagen, type IV, alpha 1)
- Ephb2 (Eph receptor B2)
- Pdgfrb (platelet derived growth factor receptor, beta polypeptide)
- Foxc2 (forkhead box C2)
- Acta1 (actin alpha 1, skeletal muscle)
- Hectd1 (HECT domain E3 ubiquitin protein ligase 1)
- Tgfa (transforming growth factor alpha)
- Adam17 (a disintegrin and metallopeptidase domain 17)
- Ift122 (intraflagellar transport 122)
- Elovl4 (ELOVL fatty acid elongase 4)
- Twist2 (twist basic helix-loop-helix transcription factor 2)
- Hs6st1 (heparan sulfate 6-O-sulfotransferase 1)
- Rab23 (RAB23, member RAS oncogene family)
- Sh3pxd2b (SH3 and PX domains 2B)
- Mmp16 (matrix metallopeptidase 16)
- Hesx1 (homeobox gene expressed in ES cells)
- Foxj3 (forkhead box J3)
- Foxf2 (forkhead box F2)
- Ndst1 (N-deacetylase/N-sulfotransferase (heparan glucosaminyl) 1)
- Ltbp3 (latent transforming growth factor beta binding protein 3)
- Chd1 (chromodomain helicase DNA binding protein 1)
- Dnase1l2 (deoxyribonuclease 1-like 2)
- Smad2 (SMAD family member 2)
- Eda (ectodysplasin-A)
- Pex3 (peroxisomal biogenesis factor 3)
- Pitx3 (paired-like homeodomain transcription factor 3)
- Myo10 (myosin X)
- Fras1 (Fraser extracellular matrix complex subunit 1)
- Pcsk1n (proprotein convertase subtilisin/kexin type 1 inhibitor)
- Nrtn (neurturin)
- Rag1 (recombination activating 1)
- Slc9a8 (solute carrier family 9 (sodium/hydrogen exchanger), member 8)
- Ctnnb1 (catenin beta 1)
- Id3 (inhibitor of DNA binding 3)
- Msx2 (msh homeobox 2)
- Psph (phosphoserine phosphatase)
- Lmx1b (LIM homeobox transcription factor 1 beta)
- Shh (sonic hedgehog signaling molecule)
- Nr1d1 (nuclear receptor subfamily 1, group D, member 1)
- Alk (anaplastic lymphoma kinase)
- Ctsh (cathepsin H)
- Kat14 (lysine acetyltransferase 14)
- Pmm2 (phosphomannomutase 2)
- Eml2 (echinoderm microtubule associated protein like 2)
- Sema4a (sema domain, immunoglobulin domain (Ig), transmembrane domain (TM) and short cytoplasmic domain, (semaphorin) 4A)
- Chd2 (chromodomain helicase DNA binding protein 2)
- Bmp4 (bone morphogenetic protein 4)
- Pfas (phosphoribosylformylglycinamidine synthase (FGAR amidotransferase))
- Pcnt (pericentrin (kendrin))
- Foxg1 (forkhead box G1)
- Slc17a9 (solute carrier family 17, member 9)
- Man2b1 (mannosidase 2, alpha B1)
- Map3k1 (mitogen-activated protein kinase kinase kinase 1)
- Idua (iduronidase, alpha-L)
- Psap (prosaposin)
- Serpinc1 (serine (or cysteine) peptidase inhibitor, clade C (antithrombin), member 1)
- Entpd1 (ectonucleoside triphosphate diphosphohydrolase 1)
- Msx1 (msh homeobox 1)
- Cdkn2a (cyclin dependent kinase inhibitor 2A)
- Efemp1 (epidermal growth factor-containing fibulin-like extracellular matrix protein 1)
- Flna (filamin, alpha)
- Vsx2 (visual system homeobox 2)
- Chst8 (carbohydrate sulfotransferase 8)
- Pknox1 (Pbx/knotted 1 homeobox)
- Scrib (scribbled planar cell polarity)
- Sirt1 (sirtuin 1)
- Ephb1 (Eph receptor B1)
- Pdgfb (platelet derived growth factor subunit B)
- Gas1 (growth arrest specific 1)
- Egr1 (early growth response 1)
- Mib2 (mindbomb E3 ubiquitin protein ligase 2)
- Aire (autoimmune regulator)
- Sufu (SUFU negative regulator of hedgehog signaling)
- Pax2 (paired box 2)
- Dstn (destrin)
- Cdc50b (cell division cycle 50 P4-ATPase accessory subunit B)
- Grhl3 (grainyhead like transcription factor 3)
- Mitf (melanogenesis associated transcription factor)
- Dync2h1 (dynein cytoplasmic 2 heavy chain 1)
- Col8a2 (collagen, type VIII, alpha 2)
- Alkbh1 (alkB homolog 1, histone H2A dioxygenase)
- Pax6 (paired box 6)
- Gli3 (GLI-Kruppel family member GLI3)
- Arhgap35 (Rho GTPase activating protein 35)
- Mks1 (MKS transition zone complex subunit 1)
- Phox2b (paired-like homeobox 2b)
- Abl1 (Abl proto-oncogene 1, non-receptor tyrosine kinase)
- Frem1 (Fras1 related extracellular matrix protein 1)
- Cdk4 (cyclin dependent kinase 4)
- Ggnbp2 (gametogenetin binding protein 2)
